# muscle cell fate commitment (GO:0042693)

Organism: Mus musculus
Source: miEAA, GO Annotations indirect mature

microRNAs (8):
mmu-miR-17-5p, mmu-miR-182-5p, mmu-miR-185-5p, mmu-miR-1943-5p, mmu-miR-20a-5p, mmu-miR-31-5p, mmu-miR-3473a, mmu-miR-882
